EDA2R (Homo sapiens): relations recorded in curated interaction databases

EDA2R interacts with AGR3 (IntAct/BioGRID) [PMID 32296183]; ATP2B4 (IntAct/BioGRID) [PMID 26186194, 28514442, 33961781]; ATP6V0C (IntAct/BioGRID) [PMID 32296183]; C1QB (IntAct/BioGRID) [PMID 21988832]; CASP10 (IntAct) [PMID 15280356]; CASP8 (IntAct/HPRD) [PMID 15280356]; CEBPE (IntAct/BioGRID) [PMID 21988832]; EDA (HPRD) [PMID 11039935]; FADD (IntAct/HPRD) [PMID 15280356]; GIMAP5 (IntAct/BioGRID) [PMID 32296183]; HSDL1 (IntAct/BioGRID) [PMID 26186194, 28514442, 33961781]; ICAM1 (IntAct/BioGRID) [PMID 26186194, 28514442, 33961781]; JAGN1 (IntAct/BioGRID) [PMID 32296183]; NKG7 (IntAct/BioGRID) [PMID 32296183]; PLP1 (IntAct/BioGRID) [PMID 32296183]; SGTA (IntAct/BioGRID) [PMID 32296183]; STRIT1 (IntAct) [PMID 32296183]; TK1 (IntAct/BioGRID) [PMID 26186194, 28514442]; TMEM262 (IntAct/BioGRID) [PMID 32296183]; TRAF1 (IntAct/BioGRID) [PMID 26186194, 28514442, 33961781]; TRAF2 (IntAct/BioGRID) [PMID 26186194, 28514442, 33961781]; TRAF3 (IntAct/BioGRID/HPRD) [PMID 12270937, 15280356, 26186194, 28514442, 33961781]; TRAF6 (IntAct/BioGRID/HPRD) [PMID 12060722, 12270937, 15280356, 26186194, 28514442, 33961781].